# Human papillomavirus type 48 transforming protein E7 (gene: E7)

Organism: Homo sapiens
Source: Enrichr library Virus-Host PPI P-HIPSTer 2020
Set type: human proteins that interact, or are predicted to interact, with a virus or viral protein
Resource: http://phipster.org/

Genes (34):
ARHGEF4, BRCA1, CSNK2A1, DPPA5, EGFR, ELAVL1, EZR, FN1, GRB2, HNRNPK, IGF2BP1, ITGA4, MSN, PCBP1, PCBP2, RAD23B, RB1, RBL1, RBL2, SFN, SQSTM1, SRC, SUMO1, SUMO2, TARS1,
UBC, UBD, VARS1, YWHAB, YWHAE, YWHAG, YWHAH, YWHAQ, YWHAZ
